GO0032743 positive regulation of interleukin 2 production
Homo sapiens, miEAA, miRWalk GO mature

microRNAs (18):
- hsa-miR-98-5p
- hsa-miR-21-5p
- hsa-miR-192-5p
- hsa-miR-17-5p
- hsa-miR-10a-5p
- hsa-miR-1-3p
- hsa-miR-744-3p
- hsa-miR-103a-3p
- hsa-miR-373-3p
- hsa-miR-146b-5p
- hsa-miR-34a-5p
- hsa-miR-1226-5p
- hsa-miR-16-5p
- hsa-miR-215-5p
- hsa-miR-197-3p
- hsa-miR-335-5p
- hsa-miR-122-5p
- hsa-miR-146a-5p
